MYC 18358816 ChIP-ChIP MESCs Mouse
Mus musculus, Enrichr library ChEA 2022

Study: PMID:18358816
Set type: target genes near binding peaks of a transcription factor in ChIP experiments
Resource: https://maayanlab.cloud/chea3/

Genes (2369):
Dph1, Xrcc5, Stk36, Wbp11, Mrps18b, Ell, Fbp2, Alg3, Npm1, Tmem69, Sephs2, Fbxw2, Rab14, Rcl1, Hormad2, Nedd8, Timm23, Ung, Stat3, Mrpl41, Tesk1, Psma5, Eif2a, Armc8, Armc5,
Polr3e, Snapc4, Nit2, Fem1c, Hmox1, R3hdm1, Angptl4, Fiz1, Mybbp1a, Clcn2, Snrpc, Txn2, Ring1, Cpt1c, Fasn, Prr3, Mtfmt, Mlxip, Pnkd, Dtwd1, Mrpl45, E2f8, Gdf9, Pcdhga9, Irak1bp1,
Csnk2b, Foxred2, Pole3, Tex264, Ctxn1, Rnps1, Bola2, Tnpo2, Cnot10, Mrpl3, Rbm18, Zc3h12a, Pigb, Ada, Sdccag8, Gpc3, Gstt2, Tubd1, Eftud2, Ankmy1, Fgf8, Nif3l1, Anp32a, Rad51c, Mxra8,
Hdac10, Ogt, Pdcd2l, Tra2a, Cbx5, Dqx1, Nol9, Rps4x, Sgta, Slc5a6, Tpr, Tsr1, Vps16, Rbm4, Fzd5, Rpl41, Yipf3, Zfp1, Actr3, Slc33a1, Pkd1l3, Msh3, Cep68, Alg8, Rps17,
Ruvbl2, Ahcy, Nars2, Cbx7, Nsun2, Cxcl12, Bmp8b, Tsga10, Rasl11b, Mospd3, Pspc1, Gstcd, Kpna2, Smyd5, Anapc13, Chd9, Klhl20, Amt, Entpd6, Plekha4, Uap1l1, Telo2, Afg2a, Psmc5, Mrpl36,
Cox7c, Pitrm1, Tmbim4, Ifit2, Fbxl8, Myo1g, Nup93, Idh3b, Rnh1, Xrn2, Rsu1, Msto1, Slc25a28, Ppib, Cdk7, Bclaf1, Klhdc4, Evc, Rps2, Tfpt, Arpc3, Hirip3, Mdh1b, Cln8, Sec23ip,
Sars2, Pabpc1, Ublcp1, Ndufv2, Kptn, Def8, Slc38a4, Mnt, Dnpep, Nup107, Ruvbl1, Dnajb4, Cyb561d2, Tmem70, Ntn1, Dym, Prkab1, Thop1, Pdss1, Rnmt, Pbx3, Rarg, Srpk1, Pola2, Imp3,
Rpl38, Myo10, Tcea3, Shc1, Vps35, Pnn, Odc1, Drd4, Fbxo9, Mvd, Pebp1, Igsf8, Fto, Fzd2, Sp1, Eef1g, Spsb3, Sfpq, Kcnu1, Id2, Iqce, Trim46, Isyna1, Pnpla2, Htra2,
Kif22, Bivm, Impdh1, Dido1, Aqr, E2f3, Ap3m1, Rps27a, Ankrd9, Sod2, Rbm3, Ifrd2, Fahd1, Lrrc57, Ebna1bp2, Tdp1, Decr2, Chml, Nup133, Cd81, Abcc10, Gnpat, Dnajc8, Tial1, Tbkbp1,
Ecd, Hyal1, Acsl5, Clpb, Pigm, Kpnb1, Tnfrsf21, Glb1, Pold2, Atf7ip, Mos, Gys1, Ctnnbl1, Usp14, Stk16, Fbxl6, Acvr2b, Dbf4, Exosc4, Scrt1, Camk1d, Prdx6, Ndufs1, Crat, Rab3a,
Cyb5b, Zmynd19, Hs2st1, Gtf2h1, Jtb, Mrps15, Ldha, Rpusd2, Nudt8, Slc12a7, Rpl24, Rpp38, Agpat2, Grb7, Klf9, Chchd1, Pms2, Iqcc, Aldh18a1, Pitpnb, Gapdh, Kif9, Ccnt2, Coil, Apom,
Ddx56, St3gal4, Il9r, Sesn2, Deaf1, Bard1, Atad1, Fem1a, Mtbp, Ywhae, Ankra2, Ipo13, Eif2s2, Lbr, Dstn, Senp2, Tigd5, Rpn2, Sirt3, Stard4, Tut1, Klhl21, Psmb3, Recql4, Dhx33,
Ahi1, Camk2g, Tyw1, Mat2a, Nup88, Pmf1, Cse1l, Rxrb, Eif2b2, Rab8a, Noc3l, Armc6, Arf3, Cad, Rpl35a, Topors, Junb, Yars2, Pomt1, Mpdu1, Opn3, Npm3, Ccdc86, Ift140, Dpm2,
Gpr150, Nrm, Kctd6, Slc18a3, Nmnat3, Itga6, Fen1, Pfkp, Ddx5, Rwdd1, Mrpl4, Pfn4, Shq1, Pbxip1, Ints5, Xrcc6, Cep57, Ociad1, Psmd13, Adk, Rad23a, Kcnk5, Eef2k, Ube2q1, Prdm4,
Ddx49, Mrpl32, Grpel2, Hint3, Mllt6, Ptp4a1, Ntrk2, Ccdc40, Cfi, Hs3st3b1, Exosc1, Utp18, Mitd1, Ddx18, Mrpl18, Dnajc2, Tradd, Krr1, Gpbp1l1, Ippk, Nck1, Galk2, Phlda2, Stard7, Ehmt2,
Nfe2l2, Eif4enif1, Mapk8ip3, Exosc5, Tmem14c, Ssbp4, Scfd2, Mtif2, Hcfc1r1, Ctrl, Gspt1, Per2, Sf3a1, Prpf38b, Gldc, Pik3r2, Cdk6, Trappc1, Xrcc4, Rpl11, Alg2, Uqcrq, Nme2, Mad1l1, Tpp2,
Trim35, Etf1, Dhx9, Tagln2, Fbl, Klf5, Rps6kb1, Ripk3, Heatr3, Mrps5, Rhbdf1, Cpsf3, Prr11, Gga2, Mif, Tbxa2r, Ddx21, Calcoco1, Inha, Rrm2, Ngrn, Qdpr, Higd2a, Stam2, Hsd17b7,
Cyp27b1, Rpl7, Mkks, Ndufs5, Ccdc87, Ttc27, Stk40, Tsr2, Kcnq5, Pcdhgb6, Dtymk, Mink1, Frat2, Hipk3, Hmmr, Gdi2, Ipmk, Tacr2, Taf12, Ybx1, Lyplal1, Epm2aip1, Hsp90aa1, Srebf2, Rap2b,
Pgam1, Myo1c, Zbtb40, Pycr1, Hdac3, Fads6, Wdr41, Rpl26, Fastkd3, Slc25a5, Cops7a, Trp53, Gpx1, Pcna, Gmnn, Wars2, Slc12a8, Psmd7, Cul4a, Cdc20, Pop4, Srp54a, Gprc5c, Pfkl, Bet1l,
Rccd1, Arhgdia, Mrpl13, Yy1, Rps13, Xpnpep3, Zranb2, Psmb10, Nmral1, Rbm39, Eif4b, Gtf3a, Zfp41, Ccnd1, Rps15, Pcdhgb2, Rheb, Prkrip1, Zbed4, Trib3, Bri3bp, Cops8, Snrpg, Sod1, Znhit2,
Ppp1r10, Snrpa1, Prepl, Wdr31, Tsg101, Psen1, Vav2, Kif2c, Sf3a2, Hyou1, Umps, Mrpl17, Cbx3, Dusp18, Mapda, S100a13, Slc29a1, Ftsj1, Bmpr2, Rnf151, Paqr9, Timm9, Nfatc4, Taf11, Cebpz,
Bzw2, Tsc22d4, Rpl12, Paox, Rpl37a, Nudt6, Mtrr, Elmo3, Polh, Ndufa5, Slc25a36, Pcgf6, Mrm1, Rab23, Rps18, Cdc5l, Nutf2, Atf3, Nrtn, Nfyc, Rtn4ip1, Las1l, Abcc5, Ddx50, Nek2,
Atxn3, Slc39a6, Nupr1, Csnk1g2, Thap11, Ube2l3, Nat10, Ndufa13, Tcof1, Wdr12, Gamt, Rpl22l1, Atp6v1a, Sult4a1, Txndc9, Rac3, Myg1, Ier2, Uhrf2, Mcm3, Slc3a2, Hdac2, Aurka, Gtf2f2, Atf7,
Pfkfb3, Kbtbd3, Adsl, Morf4l1, Mtus1, Slc9a8, Aamp, Rabggtb, Prpf19, Zfp36l2, Usp48, Cdk4, Secisbp2, Vma22, Ube2b, Rgs14, Hk2, Ubqln4, Cnot4, Nudt5, Ccdc59, Tmed3, Mcee, Pcdhgb1, Atg16l1,
Rnaseh2a, Prpf6, Bcas2, Nefh, Bnip1, Cops6, Got2, Psma3, Abl1, Dapk3, Ube3c, Rab30, Tmem11, Cetn3, Dock4, Rpl18, Gclc, Tbc1d1, Zc3h7a, Rrn3, Ddx19a, Crtap, Leap2, Lmln, Nme7,
Grwd1, Ppp1r14b, Timm50, Rbck1, Rpl23a, Rbks, Ptdss2, Pafah1b3, Prkag3, Rad50, Exo1, Tsnax, Guf1, Atp13a1, P4hb, Exosc3, Anapc11, Uty, Emb, Polr2h, Gnl3, Setdb1, Rrm1, Pcyt2, Cpsf1,
Btbd9, Mllt1, Rsad1, Aspscr1, Flcn, Rasip1, Hps5, Phlda3, Dars2, Rpl6, Ncor1, Suz12, Psmb2, Mapk6, Lipe, Trim39, Hyal2, Nfx1, Myo5a, Mcph1, Znhit1, Wdr75, Rbm34, Tnfrsf19, Rab18,
Cct8, Mrps30, Incenp, Ifi30, Wdr74, Tomm7, Snrpd2, Ogfod1, Ptbp1, Polg2, Srrm1, Ncaph2, Mrpl49, Top1, Ccne2, Chrm4, Surf2, Mrps28, Mrps35, Nol10, Spg21, Ddx41, Bag2, Aaas, Krtcap2, Eif4ebp1,
Gcsh, Eda2r, Brap, Polr2j, Fut4, Nme3, Tmc6, Sin3a, B4galt7, Mrpl38, Snrpd1, Ssr4, Ankrd37, Alg5, Ubb, Akap12, Tnpo1, Nudt9, Arf1, Clns1a, Wdr4, Lias, Rbp7, Hhex, Amd1,
Tert, Stoml2, Nbn, Rpl10, Gls2, Rpl32, Fzd7, Rpl8, Def6, Ilkap, Ccdc57, Ndufs8, Ptpn3, Ifrd1, Rpl36, Sfrp4, Exosc8, Csde1, Mga, Prmt1, Rps10, Alms1, Tk2, Rasef, Matr3,
Plod3, Fzd8, Hmga1, Atf1, Arv1, Mrpl2, Acy1, Thumpd1, Snapc1, Tmem43, Prdx3, Traf7, Tpx2, Bach1, Gpr176, Ywhag, Pex3, Cd151, Ttll12, Hspa1l, Gpr139, Dlst, Gtse1, Cks2, Wdr46,
Nhlrc1, Gsta4, Bola1, Tcta, Itpkc, Cacnb1, Aurkb, Trap1, Rnd2, Edc4, Tnip2, Olfml2a, Snapc2, Ms4a10, Rpl30, Cnot3, Gla, Arhgap1, Huwe1, Akap8, Socs4, Ube3a, Ldlr, Cox8a, Anapc2,
Txlna, Trappc4, Zbtb5, Senp5, Fip1l1, Hsd17b12, Dut, Six5, Nob1, Zswim3, Scamp4, Slc35f2, Setd4, Usp53, Aasdhppt, Ptges2, Ube2g2, Vps36, Foxn2, Cdc42se1, Arl6ip1, Slc5a5, Clcn3, Fibp, Arfrp1,
Gmpr2, Rpl15, Ptma, Utf1, Atp6v1e1, Ehd4, Rpl14, Pex12, Myh10, Sumo2, Hsp90b1, Mcf2l, Oip5, Ftsj3, Tfrc, Trim25, Cep70, Ccnk, Rbm4b, Ddx55, Pcdhgb5, Taldo1, Stmn1, Atxn2l, Nras,
Rbm10, Psrc1, Kctd9, Cdadc1, Retsat, Capn10, Trit1, Iws1, Fahd2a, Guk1, Sf3b5, B3galt4, Gart, Mkrn1, Yrdc, Myl7, Gps2, Arrdc5, Trub2, Ubiad1, Hexim1, Exosc2, Snrpa, Arpc5l, Zfp2,
Drg2, Ube2v1, Mcl1, Aatf, Rdh10, Chek1, Rpl35, Mrpl1, Nufip1, Fubp3, Afmid, Ift38, Wipi2, Rplp1, E2f7, Zmat3, Hcfc1, Polr1e, Pycr2, Elovl4, Emilin1, Aldh9a1, Map3k6, Dohh, Rpl4,
Rnpepl1, Rabl3, Pdrg1, Mybl2, Slc27a1, Cherp, Tgif2, Mrps25, Slc16a13, Cct6a, Irak3, Ocel1, Hsp90ab1, Sac3d1, Cox5b, Slc39a3, Ift20, Pcbp1, Ppp2r5b, Dctd, Supv3l1, Eaf1, Nme4, Wdr36, Tmem38a,
Cish, Tubgcp2, Plcb3, Atm, Fabp5, Ttyh2, Mthfd2, Nfkbiz, Dhrs7b, Mrpl37, Dclre1b, Rnf139, Dnajb12, Nfs1, Hspa1b, Jmjd4, Arrb2, Rpp14, Ap1g2, Uchl3, Ndufs6, Spats2, Gpr135, Pde4a, Top2a,
Srp19, Glul, Pgk1, Afg3l2, Hdgf, Kcnk6, Tmem97, Rdh11, Tmeff1, Mrpl27, Nudcd3, Ak2, Tacc3, Polr2f, Ilk, Ppa1, Mcm8, Psma7, Prpf38a, Slc26a2, Bid, Gaa, Dok2, Nfe2l1, Ift80,
Rad51ap1, Ppm1d, Sumf1, Ptpn14, Nvl, Nip7, Eef1d, Anxa7, Pcnp, Pola1, Igbp1, Ganab, Hsf1, Gad2, Chd1l, Ncapd2, Pop1, Tmed5, Rps20, Parn, Pcdhgb7, Ndufb2, Adh5, Ubap2, Lmbrd2,
C1qbp, Rcbtb1, Wdr18, Nudcd1, Eif4a1, Anln, Slc25a39, Tnfaip1, Rhbdf2, Nek7, Ubox5, Gtpbp10, Psmc2, Paxip1, Wdhd1, Akt1s1, Psme3, Rps15a, Trappc6b, Slc19a1, Zc3hav1, Rai1, Nubp2, Nle1, Mccc2,
Cep78, Taf15, Idh1, Nol7, Blm, Mastl, Mrpl30, Zmpste24, Tmem131, Asns, Commd10, Tk1, Sp2, Etv2, Ercc1, Mcm4, Imp4, Nkiras1, Ndufa10, Ssna1, Wdfy2, Ddx20, Mafk, Cops7b, Hcst,
Ccs, Zbtb43, Smtnl1, Ddx17, Eif2s1, Mrps31, Atad2, Fzr1, Ccnl2, Hook2, Smn1, Ddx51, Cdca5, Shmt1, Rps5, Vps11, Agpat5, Pdia4, Rps12, Mrps34, Sec23a, Skp2, Ntsr2, Prkar2a, Kctd11,
Pdia5, Mettl6, Fubp1, Stt3b, Gabpb2, Asf1b, Gpr84, Ddx24, Dctn6, Polr3h, Max, Jam3, Crkl, Nek6, Rbm7, Gmps, Thra, Otub1, Ints12, Slc23a2, Rpgrip1, Asxl2, Prmt5, Ddx31, Mns1,
Sharpin, Cct2, Rnf2, Atg7, Mad2l1bp, Ccnt1, Zbtb8os, Stx12, Mta2, Phospho1, Nucleolin, Hspa14, Paics, Rpl27, Rab11a, Tgfb2, Dus3l, Map2k3, Dst, Noc4l, Slc44a4, Ppp1r15b, Snx11, Rmnd5b, Pnpt1,
Uck2, Fbxo5, Ly6e, Parp3, Ctnna3, Hbs1l, Lgr6, Slc29a2, Ahctf1, Aco2, Frs3, Anp32b, Rexo4, Tmem147, Thap7, Rrs1, Nono, Tacc2, Fpgs, Wdr3, Cd52, Terf2ip, Man2c1, Tprkb, Nubp1,
Thumpd3, Atxn7l2, Timm17a, Pten, Pef1, Utp6, Laptm4a, Nptx2, Rhot1, Degs1, Ncbp2, Armc1, Oxnad1, Gng3, Brip1, Ddx19b, Plekhj1, Rangap1, Ckap2l, Rpl3, Kcnab2, Rgs9bp, Kif20a, Ppia, Gtpbp2,
Lyrm7, Ipo7, Psmb4, Yipf2, Tle6, Bcap29, Cdv3, Ak1, Phf7, Alad, Prps1, Nup35, Tinf2, Phf5a, Cic, Icam1, Med18, Ppcs, Rae1, Itpk1, Pnkp, Gnat2, Pip5kl1, Ddx54, Tbrg1,
Pnpla7, Riok2, Coq4, Eif2b5, Vps52, Nt5c, Chmp1b, Asb15, Sap18, Pus1, Ints10, Eif4a2, Kit, Sco1, Msh4, Tbl2, Hdlbp, Wasf3, Ss18, Prmt6, Tom1l1, Cd37, Cdt1, Zdhhc3, Mrpl20, Eno1,
Kmo, Psmb1, Dhx37, Csnk2a1, Pmm1, Rpl10a, Idh3g, Prlhr, Zdhhc12, Baiap2, Fastkd5, Phb2, Gpaa1, Dbr1, Rab2b, Mettl4, Bfar, Igsf9, Tnpo3, Cct5, Gjb5, Zgpat, Tmem33, Vti1a, Gtf3c2,
Erh, Clstn1, Eif5a, Rpl22, Slc12a9, Timm10, Anapc10, Parp1, Ube2t, Ppp5c, Pcgf2, Arl15, Pomt2, Itpa, Fkbp8, Dynlrb2, Xpo7, Ppan, Tbl3, Cldn6, Dpp7, Blzf1, Ccdc125, Bcl2l13, Snai3,
Vkorc1, Tbc1d2, Dcps, Hspe1, Rps7, Pdcd6, Grpel1, Pawr, Gtf2h5, Ube2f, Chchd5, Pigw, Parg, Ppargc1b, Pcdhga4, Rfesd, Lrp4, Cox7b, Rpl27a, Pkdrej, Nadk, Hsf4, Slc25a1, Gnb5, Pcdhgb4,
Bcs1l, Arl2, Snx4, Bub1b, Morc3, Ankrd10, Gtf2e1, Spred1, Ran, B4galt3, Timm8b, Exosc6, Lrrc20, Epc1, Mvk, Gpkow, Iqcg, Rnf7, Dalrd3, Usp1, Eif5, Tex22, Gnas, Tmed1, Dpagt1,
Pcdhga10, Dnajc5, Rnf4, Sh2b1, Rpp40, Tmem109, Cox18, Tmem168, Kif15, Mthfd1, Mbtps1, Cstf3, Bcl7b, Tmem41b, Rps3a1, Dbi, Setd3, Ncam1, Mxd3, Tgfbrap1, Prpf31, Ilf3, Hdhd2, Repin1, Srd5a1,
Cks1b, Tbc1d13, Cyp20a1, Men1, Ndufa6, Pdxk, Rab24, Timm22, Apobec1, Sfxn1, Maoa, Pts, Gimap5, Adamts4, Pcbp4, Satb2, Insm1, Cited2, Aspm, Elac2, Vamp1, Rbbp4, Rpl39, Zmym6, Mxd4,
Cope, Dhx35, Ctbp2, Slc25a11, Lig3, Hspd1, Osgep, Slc35e3, Pde6g, Cog4, Dnajb6, Trmt5, Abhd11, Ptch2, Fbxo27, Syngr3, Itgb3bp, Rybp, Ube2c, Galk1, Rab25, Cd68, Gabarapl2, Patz1, Eny2,
Nphp4, Ap4b1, Pask, Igf2bp1, Lrrc40, Nr1d1, Dgat2, Apoc1, Nrxn2, Ash2l, Foxred1, Kif11, Tbc1d17, Slc43a2, Rnf40, Gtf2ird2, Spata17, Vps72, Rpl9, Rpl5, Rnf41, Hif3a, Dgke, Syf2, Pcdhga12,
Acp5, Xpo1, Bok, Klf7, Ykt6, Pcdhga11, Cln3, Ldb1, Pes1, Ppil3, Cops2, Osr2, Vrk3, Cdc23, Mlh1, Slc6a15, Nup155, Arl10, Zcchc7, Xpo5, Pim1, Prmt7, Pgls, Mutyh, Med31,
Hps3, Ifitm5, Sass6, Thrap3, Espl1, Amh, Ccnl1, Tmem67, Tpd52l2, Atad3a, Cdk9, Set, Rpl21, Psma6, Ddx28, Sec61g, Rbbp5, Snap23, Apba3, Lnx2, Cenpl, Plxdc1, Arl6ip6, Adhfe1, Tsen34,
Dusp12, Brca2, Chrac1, B3gnt7, Nanp, Tmed9, Manba, Uhrf1, Nphp1, St8sia1, Tarbp2, Rps23, Rpl13a, Lrch4, Tfdp1, Sdc1, Stk25, Cidec, Ppil2, Atf4, Cyc1, Pex1, Ppid, Morf4l2, Rpl17,
St13, Gmfb, Mrpl23, Cyb5d2, Dhfr, Nit1, Exoc8, Egln2, Gjc1, Fastkd2, Lsm7, Nme1, Srebf1, Nup54, Kcnn2, Rmi1, Rad9b, Leng1, Bcl2, Dus4l, Atpaf2, Cltc, Fkbp11, Ckb, Mtg1,
Vdac1, Slc25a37, Map3k11, Angptl6, Cygb, Mrps18a, Abhd14a, Erp29, Cdk8, Elavl3, Bag5, Rps8, Gstz1, Xpnpep1, Polr2i, Pcdhga5, Lsm4, Slc25a10, Nr1d2, Extl2, Wdfy1, Spry1, Rps3, Mipep, Rab27a,
Tcf15, Fnbp4, Zmynd15, Dhcr24, Pde6d, Kcnab3, Tbc1d16, Lman2, Ss18l1, Eif5b, Tssk6, Cbr3, Nudcd2, Cdkn2d, Zc3h10, Flad1, Atp6v0b, Apex1, Phpt1, Ccdc85b, Fbxo31, Mars2, Gdap2, Ifitm2, Abcb6,
Ddit3, Mecr, Gpd2, Map3k12, Fntb, Kif18a, Vps29, Apbb3, Dpysl5, Ercc8, Gtpbp4, Nsfl1c, Ehd1, Ltv1, Mto1, Rnaseh1, Tspan4, Trim59, Actr6, Golga7, Lactb2, Sox12, Acsl3, Phox2b, Sdad1,
Birc2, Dazap1, Sil1, Mrpl51, Dbt, Rad1, Uba52, Bst2, Rpl18a, Bcat1, Prdx5, Psmc3, Samd10, Qpctl, Bysl, Hormad1, Clk4, Btk, Gnb1l, Slc6a9, Ssu72, Rnf6, Dlc1, Polr3d, Eef1e1,
Hspa4, Kctd13, Srrm2, Atg5, Gp5, Rpp30, Ltc4s, Ly6g5b, Mllt11, Park7, Toe1, Naga, Syce2, Yme1l1, Mpg, Pfdn2, Smyd4, Luc7l, Lsg1, Rtn4rl1, Acat2, Rbm14, Cc2d1b, Pdxp, Tfb2m,
Phkg2, Ppp2r1a, Lig1, Thtpa, Rps14, Rdh5, Ccdc126, Sdhd, Trim65, Blvra, Kcnj14, Acad9, Nup85, Mmachc, Banf1, Mrpl40, Rsl1d1, Impdh2, Ccdc12, Cdk10, Mov10l1, Calr3, Leprotl1, Atic, Cox10,
Wdr77, Ascl2, Fau, Usp16, Mtdh, Rps27l, Man1b1, Cfdp1, Lss, Tmc8, Xpo4, Gfm2, Midn, Nedd4, Cdca3, Mrpl22, Rbm38, Tomm40, Ctdp1, Nme6, Cenpm, Tcp1, Mtmr4, Ipo11, Man2b1,
Asb7, Rpa2, Pigl, Cdca7, Asrgl1, Prdx2, Smpdl3b, Rnf25, Eef1b2, Tmem44, Zmynd12, Ncln, Fastkd1, Zpbp, Dph2, Utp14a, Cul7, Ecsit, Abce1, Sec22c, Nsmaf, Fbxl19, Stk31, Prcc, Sphk2,
Rmnd5a, Mgrn1, Lrsam1, Ewsr1, Ptcd3, Nek8, Nfya, Dixdc1, Fbxo8, Creb1, Ptges3, Surf6, Impact, Rpl29, Xrcc1, Mixl1, Smc4, Ccdc116, Fchsd1, Trappc5, Evc2, Sdf4, Jagn1, Espn, Tmem39a,
Rhebl1, Trim8, Stt3a, Cnih4, Dedd2, Slc25a22, Zbtb44, Samd4b, Ifi35, Zwilch, Gpc2, Rassf3, Pnpo, Ddb1, Brd8, Canx, Tmem79, Dpm1, Smc1a, Tbrg4, Slc2a3, Stmn3, Tmco1, Ttf2, Sec61a1,
Psma2, Plcxd1, Dock1, Dph5, Vat1, Ranbp1, Traf4, Bckdk, Cdk5rap2, Ap4m1, Psat1, Map3k7, Agpat1, Slc35a4, Zbtb37, Cdk5rap3, Nup188, Zmynd10, Slc25a32, FUT10, Coq5, Pip5k1b, Emg1, Ndufa1, Rhoa,
Rpl13, Rgl1, Pcyt1a, Senp3, Mrpl34, Slc16a1, Tmem138, Tmem88, Snx12, Tmem80, Mmaa, Mrpl54, Snx5, Eed, Mphosph10, Hes2, Nup43, Nek4, Ube2i, Stag3, Mrps12, Zc3h3, Rps26, Pgm2, Adrb3,
Tardbp, Uqcrc1, Ptpru, Cd164, Fn1, Fus, Prpf8, Rin1, Cops5, Trub1, Mrps27, Atg9a, Naca, Ergic2, Mettl1, Kpna1, Ptrh2, Etnk2, Homez, Ccdc18, Ubqln1, Nipsnap1, Lrrc25, Jag2, Socs2,
Ddost, Notch1, Sdf2l1, Tfb1m, Mrps9, Gabpa, Vapa, Ap1m1, Rce1, Tubgcp3, Rasgef1b, Adcy4, Rpl37, Prkag2, Mon1b, Got1, Pabpn1, Bax, Slc39a10, Rad23b, Smarcb1, Slc7a5, Rgs19, Eid1, Calr,
Prodh, Casp9, Smcr8, Rlbp1, Mrpl12, Ipo9, Ccdc32, Tas1r1, Derl2, Gck, Map4k2, Mrpl15, Lifr, Gpr26, Ppp1r7, Invs, Stat1, Aup1, Prc1, Lmbr1, Ezh2, Metap2, Tbp, Wee1, Rnf10, Klhl18,
Tle1, Ckap2, Nmd3, Ncoa4, Prkdc, Sec61b, Serbp1, Celsr3, Pbx2, Gdf3, Dhodh, Chchd3, Mrpl39, B3galt6, Thyn1, Mlc1, Ccdc28a, Slc20a2, Slc30a7, Stc2, Capns1, Sos1, Mus81, Ints3, Spint2,
Son, Pa2g4, Wdr55, Lsm14a, Slc39a13, Pisd, Adipor1, Lrrc24, Rela, Prrg4, Ppp1r3b, Herpud1, Psmd5, B3gnt2, Slc35f5, Zfhx2, Ndor1, Maf1, Mcm5, Rnf5, Rbm12b1, Cenpo, Thoc1, Prdm5, Naglu,
Dusp6, Bcl11b, Sbds, Nucks1, Tmem129, Ubap2l, Acox3, Xkr8, Mest, Ppp1r13l, Pus3, Rhbdd3, Ndufb5, Pigo, Chchd4, Aprt, Zfp3, Tiprl, Cct4, Rcc2, Tomm20, Gna13, Hint1, Ciz1, Ints7,
Rnpep, Cenpq, Rdm1, Dnajb1, Prpf40a, S100pbp, Lrrc59, Avpi1, Carf, Mgat2, Cdkl3, Rps24, Cenpp, Rufy1, Slc30a1, Ddah1, Alg9, Ampd2, L3mbtl2, Abcf2, Klf13, Map2k5, Rtel1, Nudt21, Dvl1,
Ankmy2, Rnf32, Gpsm3, Cd320, Angel2, Ccni, Sncg, Ccng1, Stub1, Parp2, Ubl7, Top3a, Sltm, Rpl23, Ribc1, Alkbh7, Pcid2, Id3, Uxs1, Gemin5, Rpl7a, Pak1ip1, Rpl28, Bccip, Aacs,
Armc9, Glrx5, Kifc1, Pdk1, Gstp1, Yif1b, Ttc32, Kctd5, Zfyve16, Uspl1, Nr3c1, Slc7a6, Adat1, Ppp1r14a, Zdhhc6, Klhl12, Nudt19, Rpl36a, Rpl36al, Tmem41a, Il23a, Rabif, Fbxo22, Mib2, Nasp, Tasp1,
Hspa1a, Rbm8a, Sox17, Reep6, Acin1, Vac14, Dnajc16, Trim27, Tcirg1, Zdhhc16, Cntrob, Prss8, Timm44, Aco1, Slc25a40, Unc45b, Slbp, Ubn1, Seh1l, Nhej1, Utp15, Thoc6, Psph, Ndufs2, Smg7,
Ap2b1, Alkbh2, Med19, Atox1, Pdzd4, Lsm2, Magoh, Ndufb6, Ccnf, Fbxo7, Itgb1bp1, Mrpl47, Tbc1d7, Atp6v1f, Osbpl1a, Gp1bb, Hibadh, Atp6v1d, Dok4, Rplp2, Denr, Wwox, Raf1, Mettl9, Fbf1,
Ankrd49, Rad54l, Bckdha, Galnt4, Nr6a1, Hars2, Nid2, Mapk1, Slc35e4, Mllt10, Eif4e2, Arrdc2, Pwp1, Med11, Cnbp, Unc50, Endog, Acad8, Pou2f1, Comtd1, Ccnb1, Chek2, Rps25, Mis12, Kin,
Cds2, Ercc3, Rnf13, Calm3, Elavl2, Cstf1, Map2k6, Sertad2, Dtl, Rpp25, Brsk1, Poli, Cnih3, Timm13, Fjx1, Cnot8, Sirt5, Abcb8, Serac1, Crtc1, Cdc42bpb, Abhd14b, Tufm, Bicd2, Bop1,
Zdhhc1, Uros, Ppif, Tac4, Slc20a1, Ogdh, Rcc1, Ppm1a, Taf1c, Birc6, Eme1, Rabepk, Parp14, Srm, Dck, Dnaaf19, Slc35b1, Ppil1, Trip13, Ddx25, Serinc1, Kcnk1, Arf6, Adpgk, Rgs20,
Mid1ip1, Pcdhga8, Slc25a3, Eno3, Acad10, Sf3b3, Hira, Slit2, Slc25a29, Mea1, Rpl31, Prdx1, Nol6, Gsto1, Pmm2, Slc25a25, Ier5l, Mapkapk3, Trim23, Tbl1x, Arsk, Rpl19, Mcm6, Smyd3, Icam5,
Atp1b1, Rasal2, Arhgap11a, Rps6, Nub1, Surf1, Slc7a6os, Eef2, Mmab, Polr2b, Mcm7, Yap1, Dffb, Zcwpw1, Cxcr4, Snrpd3, Shmt2, Cdca8, Cdh1, Gja1, Bcl2l11, Dhps, Cbr1, Srfbp1, Klc4,
Gal3st4, Rpusd4, Abhd8, Dnajb9, Lrp8, Pax5, Pltp, Rab3d, Hagh, Pcmt1, Med25, Smg5, Dimt1, Aldh6a1, Pik3cb, Rnf167, Adora2b, Mapre2, Pelp1, Slc19a2, Strap, Snapc5, Kbtbd7, Polr3b, Xpo6,
Ppm1l, Dlx4, Pla2g6, Grin1, Pex11b, Cox5a, Slc12a6, Nup50, Cycs, Usp5, Cct7, Rap2a, Ndufb11, Ube2g1, Elk4, Psmd3, Mrrf, Eif2ak1, Bscl2, Rps6ka1, Grik5, Rps9, Zc3h8, Slc13a5, Gpd1l,
Tcea1, Rps11, Raver1, Gtpbp3, Zmat5, Gtf3c4, E2f4, Rps29, Klf16, Snx8, Rabggta, Rhof, Tcerg1, Mrpl43, Appbp2, Rexo2, Cfl1, Gmfg, Rbak, Txnl1, Emp3, G6pc3, Uchl5, Pfn1, Abhd2,
Crls1, Bloc1s1, Nol12, Rpa1, Drc5, Nol11, Mrpl28, Fbxw11, Gatad2a, Rad52, Nolc1, Acot8, Casp2, Gjb4, Alkbh5, Rhob, Gemin4, Prkcd, Khdrbs1, Ing5, Cdk5rap1, Dnajc1, Clpp, Map1lc3b, Gstm1,
Nxph1, Hemk1, Tkt, Wdr37, Cenpt, Pick1, Suv39h2, Mrpl50, Rps21, Pdcd11, Ranbp2, Ctsd, Rps19, Gnl2, Tst, Ptcd2, Vars2, Slc35h1, Ints4, Gng7, Rad18, Rfwd3, Taf6, Mat2b, Trpc4ap,
Setd5, Cct3, Rab34, Lig4, Rpain, Tm9sf4, Dyrk3, Nusap1, Lnpep, Cog8, Ankrd27, Gnl3l, Map4k1, Gemin6, Tcp11l2
